tRNA (guanine(26)-N2)-dimethyltransferase activity
Xenopus tropicalis, Gene Ontology annotations

Catalysis of the reaction:guanosine(26) in tRNA + 2 S-adenosyl-L-methionine = 2 H+ + N(2)-dimethylguanosine(26) in tRNA + 2 S-adenosyl-L-homocysteine.

Identifier: GO:0160104
Synonyms: tRNA (guanine(26)-N(2))-dimethyltransferase activity; tRNA (guanosine(26)-N(2))-dimethyltransferase activity; tRNA (m(2)2G26)dimethyltransferase
Parent terms: is a N-methyltransferase activity; is a tRNA (guanine) methyltransferase activity
Aspect: molecular function
Evidence codes: IBA biological aspect of ancestor; IEA electronic annotation

Genes annotated directly (1):
- trmt1 (tRNA methyltransferase 1): enables, IEA; IBA
